abnormal synapse morphology
Mus musculus, Mouse Genome Informatics, Mammalian Phenotype annotations of single-gene genotypes

any structural anomaly of the membrane junction site of a nerve cell to a target cell, such as another nerve cell, an effector cell, or a sensory receptor cell; transmission of nerve impulses may be mediated by chemical or by electrical means

Identifier: MP:0009538
Parent terms: is a abnormal neuron morphology
Child terms with annotated genes: abnormal neuromuscular synapse morphology (93); abnormal presynapse morphology (69); abnormal postsynapse morphology (130); abnormal excitatory synapse morphology (16); abnormal inhibitory synapse morphology (8); abnormal ribbon synapse morphology (4); abnormal asymmetric synapse morphology (28)

Genes whose perturbation gives this phenotype (70):
- Adnp (activity-dependent neuroprotective protein): Adnp<em1Goz>/Adnp<+> PMID:34865853
- Apoe (apolipoprotein E): Apoe<tm1Unc>/Apoe<tm1Unc> PMID:9326295
- App (amyloid beta precursor protein): App<tm2.1Tcs>/App<tm2.1Tcs> PMID:24728269; App<tm3.1Tcs>/App<tm3.1Tcs> PMID:24728269
- Arhgef6 (Rac/Cdc42 guanine nucleotide exchange factor 6): Arhgef6<tm1Kkut>/Y PMID:21989057
- Cacna1a (calcium channel, voltage-dependent, P/Q type, alpha 1A subunit): Cacna1a<tm1Hssh>/Cacna1a<tm1Hssh> PMID:21628556; Cacna1a<tm1Lory>/Cacna1a<+> PMID:28688851
- Cacna1f (calcium channel, voltage-dependent, alpha 1F subunit): Cacna1f<tm1.1Sdie>/Cacna1f<tm1.1Sdie> PMID:24163243; Cacna1f<tm1.1Sdie>/Y PMID:24163243; Cacna1f<tm1.1Sdie>/Cacna1f<+> PMID:24163243; 4 more
- Cacng2 (calcium channel, voltage-dependent, gamma subunit 2): Cacng2<stg>/Cacng2<stg> PMID:22609941
- Camk2a (calcium/calmodulin-dependent protein kinase II alpha): Camk2a<tm1Sva>/Camk2a<+> PMID:18803808
- Caprin1 (cell cycle associated protein 1): Caprin1<tm1Mtok>/Caprin1<tm1Mtok> PMID:20861386
- Cbln1 (cerebellin 1 precursor protein): Cbln1<tm1.2Mmsh>/Cbln1<tm1.2Mmsh> PMID:20537373
- Cdh2 (cadherin 2): Cdh2<em1Obir>/Cdh2<em1Obir> PMID:34702855
- Chmp2b (charged multivesicular body protein 2B): Chmp2b<Gt(XL952)Byg>/Chmp2b<Gt(XL952)Byg> PMID:25698751
- Chrdl1 (chordin-like 1): Chrdl1<em1Nja>/Y PMID:30344043
- Clrn1 (clarin 1): Clrn1<tm1.2Ugpa>/Clrn1<tm1.2Ugpa> PMID:29985171
- Cntnap4 (contactin associated protein-like 4): Cntnap4<tm1Pele>/Cntnap4<+> PMID:24870235; Cntnap4<tm1Pele>/Cntnap4<tm1Pele> PMID:24870235
- Crbn (cereblon): Crbn<tm1.2Jjh>/Crbn<tm1.2Jjh> PMID:29459374
- Cttnbp2 (cortactin binding protein 2): Cttnbp2<em1Yph>/Cttnbp2<em1Yph> PMID:32492416
- Dact1 (dishevelled-binding antagonist of beta-catenin 1): Dact1<tm1.1Bnrc>/Dact1<tm1.1Bnrc> PMID:20335472
- Del(16Dgcr2-Hira)3Aam: Del(16Dgcr2-Hira)3Aam/+ PMID:18836441
- Dgkb (diacylglycerol kinase, beta): Dgkb<Tn(sb-lacZ,GFP)IR3.PV122Jtak>/Dgkb<Tn(sb-lacZ,GFP)IR3.PV122Jtak> PMID:20657643
- Dlg3 (discs large MAGUK scaffold protein 3): Dlg3<tm1Grnt>/Y PMID:27466188
- Dlgap2 (DLG associated protein 2): Dlgap2<tm1.1Ssfg>/Dlgap2<tm1.1Ssfg> PMID:25071926
- Dnm1l (dynamin 1-like): Dnm1l<em1Hise>/Dnm1l<em1Hise> PMID:31603426
- En1 (engrailed 1): En1<tm2(cre)Gld>/En1<tm2(cre)Gld> PMID:14762144
- Erc2 (ELKS/RAB6-interacting/CAST family member 2): Erc2<tm1.1Sud>/Erc2<tm1.1Sud> PMID:19874790
- Gabbr2 (gamma-aminobutyric acid type B receptor subunit 2): Gabbr2<tm1.1Stmo>/Gabbr2<tm1.1Stmo> PMID:24431439
- Gabra1 (gamma-aminobutyric acid type A receptor subunit alpha 1): Gabra1<tm1.1Geh>/Gabra1<tm1.1Geh> PMID:23457547
- Gabrg2 (gamma-aminobutyric acid type A receptor, subunit gamma 2): Gabrg2<tm1.1Stmo>/Gabrg2<+> PMID:19903874
- Gpt2 (glutamic pyruvate transaminase (alanine aminotransferase) 2): Gpt2<tm1a(KOMP)Wtsi>/Gpt2<tm1a(KOMP)Wtsi> PMID:27601654
- Grid2 (glutamate receptor, ionotropic, delta 2): Grid2<tm2Msmh>/Grid2<tm2Msmh> PMID:18249497
- Grn (granulin): Grn<tm2.1Far>/Grn<tm2.1Far> PMID:29511098
- Igsf9 (immunoglobulin superfamily, member 9): Igsf9<tm1Kln>/Igsf9<tm1Kln> PMID:24647940
- Kif21b (kinesin family member 21B): Kif21b<tm2a(KOMP)Wtsi>/Kif21b<tm2a(KOMP)Wtsi> PMID:27117409
- Ldlr (low density lipoprotein receptor): Ldlr<tm1Her>/Ldlr<tm1Her> PMID:9326295
- Lrfn2 (leucine rich repeat and fibronectin type III domain containing 2): Lrfn2<tm1.1Jaru>/Lrfn2<tm1.1Jaru> PMID:28604739
- Lrfn3 (leucine rich repeat and fibronectin type III domain containing 3): Lrfn3<tm1(KOMP)Vlcg>/Lrfn3<tm1(KOMP)Vlcg> PMID:27480238
- Lrrtm1 (leucine rich repeat transmembrane neuronal 1): Lrrtm1<tm1.1Jaru>/Lrrtm1<tm1.1Jaru> PMID:21818371
- Marveld1 (MARVEL (membrane-associating) domain containing 1): Marveld1<tm1.2Liy>/Marveld1<tm1.2Liy> PMID:30250269
- Mical1 (microtubule associated monooxygenase, calponin and LIM domain containing 1): Mical1<tm1.2Past>/Mical1<tm1.2Past> PMID:25007825
- Mirc35hg (microRNA cluster 35, host gene): Mirc35hg<Gt(D016D06)Wrst>/Mirc35hg<Gt(D016D06)Wrst> PMID:23341629
- Nbea (neurobeachin): Nbea<Gt(RRK418)Byg>/Nbea<Gt(RRK418)Byg> PMID:19723784
- Nedd4 (neural precursor cell expressed, developmentally down-regulated 4): Nedd4<tm2Bros>/Nedd4<tm2Bros> PMID:20159449
- Nrn1 (neuritin 1): Nrn1<tm1.2Ndiv>/Nrn1<tm1.2Ndiv> PMID:22190461
- Nrxn3 (neurexin III): Nrxn3<tm4.1Sud>/Nrxn3<tm4.1Sud> PMID:23827676
- Nsmf (NMDA receptor synaptonuclear signaling and neuronal migration factor): Nsmf<tm1.2Mrkr>/Nsmf<tm1.2Mrkr> PMID:26977770
- Ntrk2 (neurotrophic tyrosine kinase, receptor, type 2): Ntrk2<tm1Kln>/Ntrk2<tm1Kln> PMID:11877382
- Pacsin1 (protein kinase C and casein kinase substrate in neurons 1): Pacsin1<tm1.1Bqu>/Pacsin1<tm1.1Bqu> PMID:21926968
- Ppfia3 (protein tyrosine phosphatase, receptor type, f polypeptide (PTPRF), interacting protein (liprin), alpha 3): Ppfia3<em1Pska>/Ppfia3<em1Pska> PMID:29439199
- Prph2 (peripherin 2): Prph2<em1Sal>/Prph2<+> PMID:37914688; Prph2<em1Sal>/Prph2<em1Sal> PMID:37914688
- Prrt2 (proline-rich transmembrane protein 2): Prrt2<tm1d(KOMP)Wtsi>/Prrt2<tm1d(KOMP)Wtsi> PMID:32891704
- Rock2 (Rho-associated coiled-coil containing protein kinase 2): Rock2<tm1Zpj>/Rock2<tm1Zpj> PMID:18718479
- Ror1 (receptor tyrosine kinase-like orphan receptor 1): Ror1<tm1Ymi>/Ror1<tm1Ymi> PMID:27162350
- Rps6ka3 (ribosomal protein S6 kinase A3): Rps6ka3<tm1.1Kry>/Rps6ka3<tm1.1Kry> PMID:23742761
- Shank3 (SH3 and multiple ankyrin repeat domains 3): Shank3<tm2.2Yhj>/Shank3<tm2.2Yhj> PMID:27161151
- Slc12a5 (solute carrier family 12, member 5): Slc12a5<tm2Hsav>/Slc12a5<tm2Hsav> PMID:18093524
- Slc25a46 (solute carrier family 25, member 46): Slc25a46<atc>/Slc25a46<atc> PMID:28376086
- Slc6a8 (solute carrier family 6 (neurotransmitter transporter, creatine), member 8): Slc6a8<tm1.2Lbar>/Y PMID:27466184
- Slc9a5 (solute carrier family 9 (sodium/hydrogen exchanger), member 5): Slc9a5<tm1Smoc>/Slc9a5<tm1Smoc> PMID:28981195
- Slitrk2 (SLIT and NTRK-like family, member 2): Slitrk2<tm1.1Jaru>/Slitrk2<tm1.1Jaru> PMID:35789858
- Slitrk3 (SLIT and NTRK-like family, member 3): Slitrk3<tm1Jaru>/Slitrk3<tm1Jaru> PMID:22286174
- Stx1b (syntaxin 1B): Stx1b<tm1Tmis>/Stx1b<tm1Tmis> PMID:24587181
- Syne2 (spectrin repeat containing, nuclear envelope 2): Syne2<cpfl8>/Syne2<cpfl8> PMID:26066746
- Tafa2 (TAFA chemokine like family member 2): Tafa2<tm1Zgwg>/Tafa2<tm1Zgwg> PMID:30137205
- Thoc2 (THO complex 2): Thoc2<em1Gecz>/Y PMID:38331934
- Tmem59 (transmembrane protein 59): Tmem59<tm1.1Tqw>/Tmem59<tm1.1Tqw> PMID:28058580
- Tnr (tenascin R): Tnr<tm1Msch>/Tnr<tm1Msch> PMID:12532406
- Ube3b (ubiquitin protein ligase E3B): Ube3b<tm1a(EUCOMM)Hmgu>/Ube3b<tm1a(EUCOMM)Hmgu> PMID:30808755
- Unc13b (unc-13 homolog B): Unc13b<tm2Bros>/Unc13b<tm2Bros> PMID:22674279
- Zdhhc17 (zinc finger, DHHC domain containing 17): Zdhhc17<Gt(RRJ233)Byg>/Zdhhc17<Gt(RRJ233)Byg> PMID:21775500
- Zdhhc8 (zinc finger, DHHC domain containing 8): Zdhhc8<tm1Kara>/Zdhhc8<tm1Kara> PMID:18836441; Zdhhc8<tm1Kara>/Zdhhc8<+> PMID:18836441

Further genes annotated to more specific terms (248):
Prickle1, Gas7, Kdm5c, Slc18a3, Hspg2, Mecp2, Slc16a3, Rps6ka5, Fus, Clp1, Slc6a5, Dmd, Rnf13, Supt16, Rnf112, Kctd13, Fgf13, Gars1, Frmd5, Dnajc5, Trmt10a, Mycbp2, Col13a1, Chat, Pla2g6,
Cpt1c, Cltb, C3, Arf4, Slc9a1, Ppara, Snap91, Hivep2, Gdi1, Clip3, Klk8, Tspan7, Dtna, Adgrb1, Slc30a3, Pcdh17, Trap1, Nrg1, Srgap3, Filip1, Ednrb, Colq, Dst, Chrng, Upf3b,
Cpeb3, Mnx1, Clta, Dag1, Dok7, Atp2b1, Slc39a8, Syne1, Chchd10, Map6, Ccdc88a, nd, Ip6k3, Atp6v0a1, Ank2, Otud7a, Fgf22, Igsf21, Rbfox3, Matr3, Ky, Lrrtm3, Mmp3, Rnd3, Uchl1,
Eps15l1, Scn1a, Setx, Tmem108, Bsn, Pcdha9, Slc17a7, Kndc1, Ecel1, Tmem106b, Gprasp2, Elfn1, Ighmbp2, Rps23rg1, Gt(ROSA)26Sor, Chrna1, Tmem184b, Gpr88, Chrne, Phf21b, Skor2, Ston2, Lzts1, Ptprt, Slc5a7,
Nexmif, Cpeb4, Caln1, Taok1, Slc17a6, Prkcq, Musk, Gpr158, Ret, Bbs4, Gdap1, Basp1, Kansl1, Git1, Psd2, Srcin1, nmf67, Bbs5, Fgfbp1, Elovl4, Csmd3, Nes, Dipk1c, Clstn1, Syngap1,
Dnajc30, Clcn3, Eef1a2, Vapb, Smn1, Srgap2, Snph, Tafa5, Fmr1, Nemf, Nsf, Stmn2, Cbln1os, Pcdh9, Utrn, Washc4, Smc3, Pclo, Fbxo45, Lrp4, Als2, Cacna2d2, Syde1, Madd, Syn2,
Lrrk2, Nrp2, Dnm2, Kif3b, Stx1a, Klhl17, Atp9a, C1ql3, Rab18, Rapsn, Snta1, Plaa, Dlg4, Shank2, Bbs1, Gphn, Kif1a, Yap1, Borcs5, Myt1l, Agrn, Lgals1, Foxo6, Ythdf1, Mir501,
Chrnb1, Vrk2, Rer1, Insyn1, Tsc2, Egr2, Pak2, Slc18a2, Mdga2, Ap3m2, Bdnf, Susd4, Fgf7, Mapt, Vps54, Lhfpl4, Bace1, Vrk3, Pex10, Clstn2, Rem2, Adap1, Elp2, Sctr, Cacnb4,
Tardbp, Lamb2, Setd1a, Ncoa7, Nedd9, Scn8a, Cyfip2, Rab39b, Zfp804a, Dnm1, Scyl1, Ap1s2, Jade2, Prss12, Kalrn, Inka2, Tanc1, Usp14, Arhgap44, Zdhhc3, C1qa, Afg3l2, Unc13a, Kif1b, Dctn1,
Nlgn2, Dhtkd1, Stac3, Ehmt1, Dnajc6, Pogz, Chp1, Eif4h, Nptn, Utp14b, Grin2b, Pknox2, Kif4, Ftsj1, Dync1h1, Dbn1, Fgfr2, Cul3, Lrsam1, Vcp, Pfn2, Lrfn4, Cpne6
